GO term: small-subunit processome
Species: Xenopus laevis
Database: Gene Ontology annotations
Description: A large ribonucleoprotein complex that is an early preribosomal complex. In S. cerevisiae, it has a size of 80S and consists of the 35S pre-rRNA, early-associating ribosomal proteins most of which are part of the small ribosomal subunit, the U3 snoRNA and associated proteins.
Identifier: GO:0032040
Synonyms: small subunit processome; SSU processome
Parent terms: is a preribosome; is a nuclear protein-containing complex; part of nucleolus
Aspect: cellular component
Evidence codes: IEA electronic annotation; ISS sequence or structural similarity

Genes annotated directly (1):
- wdr75.L (WD repeat domain 75 L homeolog): part of, IEA; ISS

Genes annotated directly: part of, ISS (12):
fbl.S, ngdn.L, nol6.L, pno1.L, rps24.L, rps27.S, rps3a.L, rps3a.S, rps6.S, rps8.S, snu13.S, utp15.L

Genes annotated directly: part of, IEA (14):
tbl3.L, utp11.L, nop58.S, wdr36.L, utp23.L, utp14a.L, bms1.L, fcf1.S, wdr36.S, nop56.L, nop14.L, nop58.L, fcf1.L, imp4.S
